GLI2
Homo sapiens, Harmonizome dataset Pathway Commons Protein-Protein Interactions

GLI family zinc finger 2. This gene encodes a protein which belongs to the C2H2-type zinc finger protein subclass of the Gli family. Members of this subclass are characterized as transcription factors which bind DNA through zinc finger motifs. These motifs contain conserved H-C links. Gli family zinc finger proteins are mediators of Sonic hedgehog (Shh) signaling and they are implicated as potent oncogenes in the embryonal carcinoma cell. The protein encoded by this gene localizes to the cytoplasm and activates patched Drosophila homolog (PTCH) gene expression. It is also thought to play a role during embryogenesis. The encoded protein is associated with several phenotypes- Greig cephalopolysyndactyly syndrome, Pallister-Hall syndrome, preaxial polydactyly type IV, postaxial polydactyly types A1 and B. [provided by RefSeq, Jul 2008] (NCBI Entrez Gene Database, 2736)

Link: http://www.ncbi.nlm.nih.gov/gene/2736
Set type: interacting protein
Association: protein-protein associations from low-throughput or high-throughput protein-protein interaction data
Measurement: association by data aggregation

Genes (38):
- INTU (inturned planar cell polarity protein)
- IFT172 (intraflagellar transport 172)
- TBP (TATA-box binding protein)
- CSNK1D (casein kinase 1 delta)
- IFT122 (intraflagellar transport 122)
- ZIC1 (Zic family zinc finger 1)
- CSNK1A1 (casein kinase 1 alpha 1)
- GSK3B (glycogen synthase kinase 3 beta)
- KIF3A (kinesin family member 3A)
- HDAC1 (histone deacetylase 1)
- UBB (ubiquitin B)
- SKI (SKI proto-oncogene)
- BTRC (beta-transducin repeat containing E3 ubiquitin protein ligase)
- SKP1 (S-phase kinase associated protein 1)
- IFT88 (intraflagellar transport 88)
- CSNK1G3 (casein kinase 1 gamma 3)
- PRKACB (protein kinase cAMP-activated catalytic subunit beta)
- CSNK1E (casein kinase 1 epsilon)
- CSNK1G2 (casein kinase 1 gamma 2)
- MKS1 (MKS transition zone complex subunit 1)
- PRKACG (protein kinase cAMP-activated catalytic subunit gamma)
- FUZ (fuzzy planar cell polarity protein)
- KIF7 (kinesin family member 7)
- CSNK1G1 (casein kinase 1 gamma 1)
- PRKACA (protein kinase cAMP-activated catalytic subunit alpha)
- OFD1 (OFD1 centriole and centriolar satellite protein)
- TTC21B (tetratricopeptide repeat domain 21B)
- SUFU (SUFU negative regulator of hedgehog signaling)
- IFT52 (intraflagellar transport 52)
- DYNC2H1 (dynein cytoplasmic 2 heavy chain 1)
- RPGRIP1L (RPGRIP1 like)
- ZIC2 (Zic family zinc finger 2)
- IFT57 (intraflagellar transport 57)
- CREB1 (cAMP responsive element binding protein 1)
- STK36 (serine/threonine kinase 36)
- RBX1 (ring-box 1)
- CUL1 (cullin 1)
- FBXW11 (F-box and WD repeat domain containing 11)
